Relations of Homo sapiens EIF4EBP1 in MSigDB transcription factor motif sets, through Pathway Commons

EIF4EBP1 has its expression controlled by AR; ELF1; PAX4; SPI1; TCF3.